MED8 (mediator complex subunit 8)
Homo sapiens, ChIP-Atlas target genes

Method: ChIP-seq peaks within 1 kb of the transcription start site, averaged over public experiments; at most 1,000 genes are listed

Genes ranked by mean peak score (4):
- MTRNR2L8 (MT-RNR2 like 8 (pseudogene))
- MTRNR2L2 (MT-RNR2 like 2 (pseudogene))
- RGPD2 (RANBP2 like and GRIP domain containing 2)
- RGPD1 (RANBP2 like and GRIP domain containing 1)
